Transplant Glomerulopathy
Homo sapiens, Harmonizome dataset DisGeNET Gene-Disease Associations

Link: https://www.disgenet.org/browser/0/1/0/C0403601
Set type: disease
Association: gene-disease associations curated from genetic association studies
Measurement: genetic association by data aggregation from genome-wide association and other genetic association studies

Genes (18):
ACKR5, MS4A1, CRP, PECAM1, PTPRO, IL17A, VIM, GZMB, FN1, KRT20, AGTR1, PTCH1, FOXP3, HELT, PDGFC, IL6R, PTPRC, IFNG
